PMC9528698-NIHMS1835045-supplement-Supp Table 11 17.Xlsx-Control TTN-Gene TTN
Homo sapiens, Enrichr library Rummagene kinases

Study: PMC9528698
Set type: gene sets mined from supplementary tables of open-access papers
Resource: https://rummagene.com/

Genes (53):
CDIN1, TMEM65, LAMA5, KRTAP10-4, KRTAP10-8, TFAP2E, RTN4RL1, TLL2, PLP2, ITGA3, KRTAP10-6, RASSF3, CHST11, SOCS3, TRABD, NXN, PPARGC1B, TBX20, NUDT4, RSU1, MYL6, KRTAP10-2, MCTP2, KRTAP10-10, KRTAP10-12,
MTA1, NFE2L3, CXADR, CERS4, GRK5, LPCAT4, STRIP2, TMEM63B, PLCG2, PPP1R17, KRTAP10-9, IL17RB, SEMA3A, KRTAP10-5, STAT3, FBXW8, VIPR2, KRTAP10-3, CDCA2, SFI1, KRTAP10-11, TLN2, ELF3, TESC, KRTAP10-1,
KLHL23, GGT7, GBX1
